Organism: Homo sapiens
Source: Enrichr library lncHUB lncRNA Co-Expression
Set type: genes whose expression correlates most with the named gene across public RNA-seq samples
Resource: https://amp.pharm.mssm.edu/lnchub/

Genes (100):
- AARSD1 (alanyl-tRNA synthetase domain containing 1)
- ANAPC11 (anaphase promoting complex subunit 11)
- ANAPC15 (anaphase promoting complex subunit 15)
- APRT (adenine phosphoribosyltransferase)
- ARL6IP4 (ARF like GTPase 6 interacting protein 4)
- ATP5F1D (ATP synthase F1 subunit delta)
- AURKAIP1 (aurora kinase A interacting protein 1)
- CCDC12 (coiled-coil domain containing 12)
- CCDC142 (coiled-coil domain containing 142)
- CCS (copper chaperone for superoxide dismutase)
- CFAP73 (cilia and flagella associated protein 73)
- CHCHD1 (coiled-coil-helix-coiled-coil-helix domain containing 1)
- CHCHD5 (coiled-coil-helix-coiled-coil-helix domain containing 5)
- CLPP (caseinolytic mitochondrial matrix peptidase proteolytic subunit)
- COMMD4 (COMM domain containing 4)
- COX4I1 (cytochrome c oxidase subunit 4I1)
- DOHH (deoxyhypusine hydroxylase)
- EDF1 (endothelial differentiation related factor 1)
- ELOB (elongin B)
- EMC9 (ER membrane protein complex subunit 9)
- ENDOG (endonuclease G)
- FAM174C (family with sequence similarity 174 member C)
- GADD45GIP1 (GADD45G interacting protein 1)
- HSD17B10 (hydroxysteroid 17-beta dehydrogenase 10)
- HSPBP1 (HSPA (Hsp70) binding protein 1)
- IMP4 (IMP U3 small nucleolar ribonucleoprotein 4)
- LBHD1 (LBH domain containing 1)
- LENG1 (leukocyte receptor cluster member 1)
- LSM7 (LSM7 homolog, U6 small nuclear RNA and mRNA degradation associated)
- LSMEM2 (leucine rich single-pass membrane protein 2)
- MCAT (malonyl-CoA-acyl carrier protein transacylase)
- MRM3 (mitochondrial rRNA methyltransferase 3)
- MRPL12 (mitochondrial ribosomal protein L12)
- MRPL22 (mitochondrial ribosomal protein L22)
- MRPL23 (mitochondrial ribosomal protein L23)
- MRPL27 (mitochondrial ribosomal protein L27)
- MRPL28 (mitochondrial ribosomal protein L28)
- MRPL38 (mitochondrial ribosomal protein L38)
- MRPL41 (mitochondrial ribosomal protein L41)
- MRPL52 (mitochondrial ribosomal protein L52)
- MRPL53 (mitochondrial ribosomal protein L53)
- MRPL54 (mitochondrial ribosomal protein L54)
- MRPL55 (mitochondrial ribosomal protein L55)
- MRPS2 (mitochondrial ribosomal protein S2)
- MRPS24 (mitochondrial ribosomal protein S24)
- MRPS26 (mitochondrial ribosomal protein S26)
- MRPS34 (mitochondrial ribosomal protein S34)
- MRPS5 (mitochondrial ribosomal protein S5)
- MRPS9 (mitochondrial ribosomal protein S9)
- MTG1 (mitochondrial ribosome associated GTPase 1)
- MZT2A (mitotic spindle organizing protein 2A)
- MZT2B (mitotic spindle organizing protein 2B)
- NDUFA11 (NADH:ubiquinone oxidoreductase subunit A11)
- NDUFA13 (NADH:ubiquinone oxidoreductase subunit A13)
- NDUFA2 (NADH:ubiquinone oxidoreductase subunit A2)
- NDUFA8 (NADH:ubiquinone oxidoreductase subunit A8)
- NDUFAF8 (NADH:ubiquinone oxidoreductase complex assembly factor 8)
- NDUFB10 (NADH:ubiquinone oxidoreductase subunit B10)
- NDUFS6 (NADH:ubiquinone oxidoreductase subunit S6)
- NOC4L (nucleolar complex associated 4 homolog)
- NOSIP (nitric oxide synthase interacting protein)
- NUDC (nuclear distribution C, dynein complex regulator)
- OXLD1 (oxidoreductase like domain containing 1)
- PAM16 (presequence translocase associated motor 16)
- PAXX (PAXX non-homologous end joining factor)
- PET100 (PET100 cytochrome c oxidase chaperone)
- PEX16 (peroxisomal biogenesis factor 16)
- PIH1D1 (PIH1 domain containing 1)
- PMFBP1 (polyamine modulated factor 1 binding protein 1)
- PMPCA (peptidase, mitochondrial processing subunit alpha)
- POLR1H (RNA polymerase I subunit H)
- POP5 (POP5 ribonuclease P/MRP subunit)
- PSMB6 (proteasome 20S subunit beta 6)
- PSMB7 (proteasome 20S subunit beta 7)
- PTGES2 (prostaglandin E synthase 2)
- PTGES3L-AARSD1 (PTGES3L-AARSD1 readthrough)
- PUS1 (pseudouridine synthase 1)
- RAD9A (RAD9 checkpoint clamp component A)
- ROMO1 (reactive oxygen species modulator 1)
- RPP25L (ribonuclease P/MRP subunit p25 like)
- RPS19BP1 (ribosomal protein S19 binding protein 1)
- RPUSD2 (RNA pseudouridine synthase domain containing 2)
- RSPH9 (radial spoke head component 9)
- RUVBL2 (RuvB like AAA ATPase 2)
- SAC3D1 (SAC3 domain containing 1)
- SF3B5 (splicing factor 3b subunit 5)
- SIRT6 (sirtuin 6)
- SPOUT1 (SPOUT domain containing methyltransferase 1)
- SSNA1 (SS nuclear autoantigen 1)
- SURF2 (surfeit 2)
- THAP3 (THAP domain containing 3)
- TIMM10 (translocase of inner mitochondrial membrane 10)
- TIMM13 (translocase of inner mitochondrial membrane 13)
- TRAPPC2L (trafficking protein particle complex subunit 2L)
- TSSC4 (tumor suppressing subtransferable candidate 4)
- UQCC3 (ubiquinol-cytochrome c reductase complex assembly factor 3)
- URGCP-MRPS24 (URGCP-MRPS24 readthrough)
- WDR18 (WD repeat domain 18)
- ZNF593 (zinc finger protein 593)
- ZNHIT2 (zinc finger HIT-type containing 2)

Gene list: MRPS9-AS1
